# Oncogene Induced Senescence

Organism: Homo sapiens
Source: miEAA, miRPathDB Reactome mature

microRNAs (115):
hsa-let-7a-5p, hsa-let-7b-5p, hsa-miR-1-5p, hsa-miR-100-5p, hsa-miR-106a-5p, hsa-miR-106b-5p, hsa-miR-107, hsa-miR-125b-5p, hsa-miR-130a-3p, hsa-miR-130b-3p, hsa-miR-141-3p, hsa-miR-145-5p, hsa-miR-148a-3p, hsa-miR-149-5p, hsa-miR-152-3p, hsa-miR-155-5p, hsa-miR-15a-5p, hsa-miR-15b-5p, hsa-miR-17-5p, hsa-miR-1825, hsa-miR-183-3p, hsa-miR-185-5p, hsa-miR-18a-5p, hsa-miR-193b-3p, hsa-miR-195-5p,
hsa-miR-199a-3p, hsa-miR-199a-5p, hsa-miR-19a-3p, hsa-miR-200a-3p, hsa-miR-200b-3p, hsa-miR-200c-3p, hsa-miR-200c-5p, hsa-miR-203a-5p, hsa-miR-2054, hsa-miR-208a-3p, hsa-miR-20a-5p, hsa-miR-20b-5p, hsa-miR-21-5p, hsa-miR-2110, hsa-miR-212-3p, hsa-miR-216b-5p, hsa-miR-218-5p, hsa-miR-22-3p, hsa-miR-221-3p, hsa-miR-222-3p, hsa-miR-223-3p, hsa-miR-23b-3p, hsa-miR-24-3p, hsa-miR-26a-5p, hsa-miR-299-5p,
hsa-miR-29a-3p, hsa-miR-301a-3p, hsa-miR-301b-3p, hsa-miR-302b-5p, hsa-miR-302d-5p, hsa-miR-30c-5p, hsa-miR-31-5p, hsa-miR-3134, hsa-miR-320b, hsa-miR-324-5p, hsa-miR-330-3p, hsa-miR-34a-5p, hsa-miR-34b-5p, hsa-miR-34c-5p, hsa-miR-3666, hsa-miR-3678-3p, hsa-miR-374b-5p, hsa-miR-378a-3p, hsa-miR-382-3p, hsa-miR-410-3p, hsa-miR-4260, hsa-miR-4272, hsa-miR-4276, hsa-miR-4295, hsa-miR-4312,
hsa-miR-449a, hsa-miR-449b-5p, hsa-miR-450a-2-3p, hsa-miR-4514, hsa-miR-451a, hsa-miR-4533, hsa-miR-454-3p, hsa-miR-4643, hsa-miR-4692, hsa-miR-494-3p, hsa-miR-497-5p, hsa-miR-499a-5p, hsa-miR-5003-5p, hsa-miR-5010-3p, hsa-miR-506-3p, hsa-miR-513b-3p, hsa-miR-5197-5p, hsa-miR-519d-3p, hsa-miR-543, hsa-miR-550a-3p, hsa-miR-5739, hsa-miR-582-5p, hsa-miR-590-5p, hsa-miR-615-3p, hsa-miR-651-3p,
hsa-miR-652-3p, hsa-miR-653-5p, hsa-miR-654-3p, hsa-miR-6716-5p, hsa-miR-675-5p, hsa-miR-6782-3p, hsa-miR-6808-3p, hsa-miR-6828-3p, hsa-miR-6859-3p, hsa-miR-766-3p, hsa-miR-877-5p, hsa-miR-892b, hsa-miR-9-3p, hsa-miR-93-5p, hsa-miR-99a-5p
